# Mequitazine H1-Antihistamine Action

Organism: Mus musculus
Source: SMPDB, Enrichment Map gene sets
Note: members projected from human orthologs

Genes (8):
- Gnaq (guanine nucleotide binding protein, alpha q polypeptide)
- Gnb1 (guanine nucleotide binding protein (G protein), beta 1)
- Gng2 (guanine nucleotide binding protein (G protein), gamma 2)
- Hrh1 (histamine receptor H1)
- Itpr1 (inositol 1,4,5-trisphosphate receptor 1)
- Nfkb1 (nuclear factor of kappa light polypeptide gene enhancer in B cells 1, p105)
- Plcb1 (phospholipase C, beta 1)
- Prkcb (protein kinase C, beta)

Identifier: SMP0059720
